# ST3GAL2

Organism: Homo sapiens
Source: miEAA, NPInter mature

microRNAs (3):
- hsa-miR-324-3p
- hsa-miR-615-3p
- hsa-miR-760
